abnormal fetal atrioventricular canal morphology
Mus musculus, Mouse Genome Informatics, Mammalian Phenotype annotations of single-gene genotypes

any structural anomaly of the common canal connecting the primordial atrium and ventricle during fetal development; the dorsal and ventral endocardial cushions develop in the walls of the common atrioventricular canal, grow toward each other and fuse, dividing the common atrioventricular canal into right and left atrioventricular canals and the atrioventricular septum

Identifier: MP:0006107
Synonyms: abnormal foetal atrioventricular canal morphology
Parent terms: is a abnormal heart development
Child terms with annotated genes: abnormal atrioventricular cushion morphology (77); abnormal fetal atrioventricular canal septation (9)

Genes whose perturbation gives this phenotype (13):
- Aldh1a2 (aldehyde dehydrogenase family 1, subfamily A2): Aldh1a2<tm1Ipc>/Aldh1a2<tm1Ipc> PMID:11245568
- Snai2 (snail family zinc finger 2): Snai2<tm1Grid>/Snai2<tm1Grid> PMID:18663143
- Tmod1 (tropomodulin 1): Tmod1<tm1Vmf>/Tmod1<tm1Vmf> PMID:14657235
- Nkx2-5 (NK2 homeobox 5): Nkx2-5<tm1Siz>/Nkx2-5<tm1Siz> PMID:10021345; Nkx2-5<tm1Wehi>/Nkx2-5<tm1Wehi> PMID:7628699; Nkx2-5<tm2Siz>/Nkx2-5<tm2Siz> PMID:15085192
- Tbx3 (T-box 3): Tbx3<tm1Jcib>/Tbx3<tm1Jcib> PMID:17460765
- Tbx2 (T-box 2): Tbx2<tm1Pa>/Tbx2<tm1Pa> PMID:15459098; Tbx2<tm2.2Vmc>/Tbx2<tm2.2Vmc> PMID:20095052
- Pitx2 (paired-like homeodomain transcription factor 2): Pitx2<tm1Kki>/Pitx2<tm1Kki> PMID:10572050; Pitx2<tm1Jfm>/Pitx2<tm1Jfm> PMID:10499585
- Cxadr (coxsackie virus and adenovirus receptor): Cxadr<tm1Dvst>/Cxadr<tm1Dvst> PMID:16079292
- Chtop (chromatin target of PRMT1): Chtop<tm1a(EUCOMM)Wtsi>/Chtop<tm1a(EUCOMM)Wtsi>
- Sox7 (SRY (sex determining region Y)-box 7): Sox7<tm1.1Dsco>/Sox7<tm1.1Dsco> PMID:37000005
- Osr1 (odd-skipped related transcription factor 1): Osr1<tm1Jian>/Osr1<tm1Jian> PMID:16223478
- Tbx1 (T-box 1): Tbx1<tm1Bld>/Tbx1<tm1Bld> PMID:11971873
- Nf1 (neurofibromin 1): Nf1<tm1Fcr>/Nf1<tm1Fcr> PMID:7926784

Further genes annotated to more specific terms (69):
- Ackr3 (atypical chemokine receptor 3)
- Actn4 (actinin alpha 4)
- Acvrl1 (activin A receptor, type II-like 1)
- Adam19 (ADAM metallopeptidase domain 19)
- B9d2 (B9 protein domain 2)
- Baiap2 (brain-specific angiogenesis inhibitor 1-associated protein 2)
- Bmp10 (bone morphogenetic protein 10)
- Carm1 (coactivator-associated arginine methyltransferase 1)
- Ccn1 (cellular communication network factor 1)
- Ccn3 (cellular communication network factor 3)
- Chd7 (chromodomain helicase DNA binding protein 7)
- Cirsr (corepressor of RBPJ and splicing regulator)
- Cited2 (Cbp/p300-interacting transactivator, with Glu/Asp-rich carboxy-terminal domain, 2)
- Col4a2 (collagen, type IV, alpha 2)
- Creld1 (cysteine-rich with EGF-like domains 1)
- Csde1 (cold shock domain containing E1, RNA binding)
- Cybb (cytochrome b-245, beta polypeptide)
- Dnah5 (dynein, axonemal, heavy chain 5)
- Ece1 (endothelin converting enzyme 1)
- Elp1 (elongator complex protein 1)
- Epha3 (Eph receptor A3)
- Erbb2 (erb-b2 receptor tyrosine kinase 2)
- Erbb3 (erb-b2 receptor tyrosine kinase 3)
- Erbb4 (erb-b2 receptor tyrosine kinase 4)
- Fbxw7as1 (F-box and WD-40 domain protein 7 antisense transcript 1)
- Fn1 (fibronectin 1)
- Foxp1 (forkhead box P1)
- Gja5 (gap junction protein, alpha 5)
- Gjc1 (gap junction protein, gamma 1)
- Hand2 (heart and neural crest derivatives expressed 2)
- Has2 (hyaluronan synthase 2)
- Hhex (hematopoietically expressed homeobox)
- Ift25 (intraflagellar transport 25)
- Ift27 (intraflagellar transport 27)
- Invs (inversin)
- Jup (junction plakoglobin)
- Klf3 (Kruppel-like transcription factor 3 (basic))
- Ltap1 (lipid transport auxiliary protein 1)
- Map2k5 (mitogen-activated protein kinase kinase 5)
- Morc2a (microrchidia 2A)
- Myh10 (myosin, heavy polypeptide 10, non-muscle)
- Myl7 (myosin, light polypeptide 7, regulatory)
- Nfatc1 (nuclear factor of activated T cells, cytoplasmic, calcineurin dependent 1)
- Npat (nuclear protein in the AT region)
- Nrg1 (neuregulin 1)
- Pdpn (podoplanin)
- Pepd (peptidase D)
- Pkd1 (polycystin 1, transient receptor potential channel interacting)
- Ptpn11 (protein tyrosine phosphatase, non-receptor type 11)
- Ptprj (protein tyrosine phosphatase receptor type J)
- Rbm24 (RNA binding motif protein 24)
- Rpgrip1l (Rpgrip1-like)
- Rxra (retinoid X receptor alpha)
- Senp2 (SUMO/sentrin specific peptidase 2)
- Sh3pxd2a (SH3 and PX domains 2A)
- Shc1 (src homology 2 domain-containing transforming protein C1)
- Slc20a2 (solute carrier family 20, member 2)
- Slc8a1 (solute carrier family 8 (sodium/calcium exchanger), member 1)
- Smad7 (SMAD family member 7)
- Smarcd3 (SWI/SNF related BAF chromatin remodeling complex subunit D3)
- Smg9 (SMG9 nonsense mediated mRNA decay factor)
- Tbx5 (T-box 5)
- Tgfb2 (transforming growth factor, beta 2)
- Tll1 (tolloid-like)
- Tnnt2 (troponin T2, cardiac)
- Vcan (versican)
- Vcl (vinculin)
- Wnt4 (WNT family member 4)
- Zfpm2 (zinc finger protein, multitype 2)
